Organism: Homo sapiens
Source: Harmonizome dataset HMDB Metabolites of Enzymes
Set type: metabolite
Association: protein-metabolite associations by manual literature curation
Measurement: association by literature curation

Genes (49):
- NDUFA6 (NADH:ubiquinone oxidoreductase subunit A6)
- NDUFA3 (NADH:ubiquinone oxidoreductase subunit A3)
- NDUFB4 (NADH:ubiquinone oxidoreductase subunit B4)
- UQCRH (ubiquinol-cytochrome c reductase hinge protein)
- NDUFA9 (NADH:ubiquinone oxidoreductase subunit A9)
- NDUFB2 (NADH:ubiquinone oxidoreductase subunit B2)
- NDUFA1 (NADH:ubiquinone oxidoreductase subunit A1)
- NDUFB9 (NADH:ubiquinone oxidoreductase subunit B9)
- SDHD (succinate dehydrogenase complex subunit D)
- NDUFB11 (NADH:ubiquinone oxidoreductase subunit B11)
- NDUFB1 (NADH:ubiquinone oxidoreductase subunit B1)
- NDUFB5 (NADH:ubiquinone oxidoreductase subunit B5)
- COXFA4 (cytochrome c oxidase associated subunit FA4)
- UQCRQ (ubiquinol-cytochrome c reductase complex III subunit VII)
- NDUFA8 (NADH:ubiquinone oxidoreductase subunit A8)
- UQCRFS1 (ubiquinol-cytochrome c reductase, Rieske iron-sulfur polypeptide 1)
- UQCRC2 (ubiquinol-cytochrome c reductase core protein 2)
- NDUFS4 (NADH:ubiquinone oxidoreductase subunit S4)
- NDUFS6 (NADH:ubiquinone oxidoreductase subunit S6)
- NDUFA5 (NADH:ubiquinone oxidoreductase subunit A5)
- NDUFC2 (NADH:ubiquinone oxidoreductase subunit C2)
- NDUFA11 (NADH:ubiquinone oxidoreductase subunit A11)
- NDUFS8 (NADH:ubiquinone oxidoreductase core subunit S8)
- SDHA (succinate dehydrogenase complex flavoprotein subunit A)
- NDUFB3 (NADH:ubiquinone oxidoreductase subunit B3)
- UQCR11 (ubiquinol-cytochrome c reductase, complex III subunit XI)
- NDUFA2 (NADH:ubiquinone oxidoreductase subunit A2)
- NDUFA10 (NADH:ubiquinone oxidoreductase subunit A10)
- NDUFB7 (NADH:ubiquinone oxidoreductase subunit B7)
- NDUFS3 (NADH:ubiquinone oxidoreductase core subunit S3)
- NDUFS2 (NADH:ubiquinone oxidoreductase core subunit S2)
- NDUFA7 (NADH:ubiquinone oxidoreductase subunit A7)
- UQCRB (ubiquinol-cytochrome c reductase binding protein)
- NDUFA12 (NADH:ubiquinone oxidoreductase subunit A12)
- NDUFS7 (NADH:ubiquinone oxidoreductase core subunit S7)
- COXFA4L2 (cytochrome c oxidase hypoxia associated subunit FA4L2)
- NDUFS1 (NADH:ubiquinone oxidoreductase core subunit S1)
- ETFDH (electron transfer flavoprotein dehydrogenase)
- NDUFS5 (NADH:ubiquinone oxidoreductase subunit S5)
- NDUFA13 (NADH:ubiquinone oxidoreductase subunit A13)
- UQCRC1 (ubiquinol-cytochrome c reductase core protein 1)
- COQ3 (coenzyme Q3, methyltransferase)
- SDHB (succinate dehydrogenase complex iron sulfur subunit B)
- SDHC (succinate dehydrogenase complex subunit C)
- NDUFAB1 (NADH:ubiquinone oxidoreductase subunit AB1)
- NDUFV2 (NADH:ubiquinone oxidoreductase core subunit V2)
- UQCR10 (ubiquinol-cytochrome c reductase, complex III subunit X)
- NDUFV1 (NADH:ubiquinone oxidoreductase core subunit V1)
- CYC1 (cytochrome c1)

Gene set: Ubiquinone-1
A compound composed of the standard 2,3-dimethoxy-5-methylbenzoquinone nucleus common to ubiquinones; and a side chain of a single isoprenoid unit. (Chemical Entities of Biological Interest Ontology, CHEBI_46234)
Link: http://www.hmdb.ca/metabolites/HMDB02012
